Organism: Homo sapiens
Source: HGNC gene groups

Members (3):
- FAAH (fatty acid amide hydrolase)
- FAAH2 (fatty acid amide hydrolase 2)
- NAAA (N-acylethanolamine acid amidase)

Gene group: N-arachidonoylethanolamine hydrolases
N-arachidonoylethanolamine (AEA), also known as anandamide, is an endogenous cannabinoid that is a partial agonist of both cannabinoid receptors (CNR1 and CNR2). Termination of AEA signalling is mediated by hydrolytic enzymes. Fatty acid amide hydrolase (FAAH) appears to be a primary regulator of AEA (and other N-acylethanolamine) levels inside the cell. N-Acylethanolamine acid amidase (NAAA) is a lysosomal enzyme, particularly associated with macrophages, which is also able to hydrolyse N-acylethanolamines, including AEA. FAAH2, in contrast to FAAH and NAAA, is not found in murids, but is found in human, and is also able to hydrolyse AEA and other N-acylamides, with a physical association with intracellular lipid droplets. The differential tissue and subcellular locations of these enzymes is presumed to regulate AEA (and other N-acylamides) in a differential manner. References: PMID:32166144.
Identifier: HGNC group 3504
Parent terms: subgroup of Endocannabinoid hydrolases
